# cytotoxic T cell degranulation

Organism: Canis lupus familiaris
Source: Gene Ontology annotations
Aspect: biological process
Evidence codes: IEA electronic annotation; ISS sequence or structural similarity

The regulated exocytosis of secretory granules containing preformed mediators such as perforin and granzymes by a cytotoxic T cell.

Genes annotated directly (3):
- SNAP23 (synaptosome associated protein 23): involved in, IEA
- STX11 (syntaxin 11): involved in, IEA
- STXBP2 (syntaxin binding protein 2): involved in, IEA; ISS

Identifier: GO:0043316
Synonyms: cytotoxic T cell granule exocytosis; cytotoxic T lymphocyte degranulation; cytotoxic T lymphocyte granule exocytosis; cytotoxic T-cell degranulation; cytotoxic T-cell granule exocytosis; cytotoxic T-lymphocyte degranulation
Parent terms: is a leukocyte degranulation; part of T cell mediated cytotoxicity; part of T cell activation involved in immune response
